# response to actinomycin D

Organism: Homo sapiens
Source: miEAA, miRPathDB GO Biological process mature

microRNAs (13):
hsa-miR-106b-5p hsa-miR-1255a hsa-miR-1255b-5p hsa-miR-143-3p hsa-miR-185-5p hsa-miR-222-3p hsa-miR-223-3p hsa-miR-25-3p hsa-miR-300 hsa-miR-4306 hsa-miR-4531 hsa-miR-4697-3p hsa-miR-605-5p
